# PMC7562735 F10

Organism: Homo sapiens
Source: Enrichr library PFOCR Pathways 2023
Set type: genes read from a pathway figure of a published paper
Resource: https://pfocr.wikipathways.org/

Genes (27):
- GRB2 (growth factor receptor bound protein 2)
- SGK2 (serum/glucocorticoid regulated kinase 2)
- MTOR (mechanistic target of rapamycin kinase)
- NLK (nemo like kinase)
- VCAM1 (vascular cell adhesion molecule 1)
- TLR4 (toll like receptor 4)
- BIK (BCL2 interacting killer)
- ALPI (alkaline phosphatase, intestinal)
- TRAF2 (TNF receptor associated factor 2)
- SGK1 (serum/glucocorticoid regulated kinase 1)
- MMP9 (matrix metallopeptidase 9)
- TRADD (TNFRSF1A associated via death domain)
- MAK (male germ cell associated kinase)
- AKP3
- LCN2 (lipocalin 2)
- ALPL (alkaline phosphatase, biomineralization associated)
- RAF1 (Raf-1 proto-oncogene, serine/threonine kinase)
- BCR (BCR activator of RhoGEF and GTPase)
- BAD (BCL2 associated agonist of cell death)
- BCL2 (BCL2 apoptosis regulator)
- CDK4 (cyclin dependent kinase 4)
- IL2 (interleukin 2)
- LAT (linker for activation of T cells)
- FADD (Fas associated via death domain)
- TNF (tumor necrosis factor)
- SYK (spleen associated tyrosine kinase)
- MMP3 (matrix metallopeptidase 3)

Study: PMC7562735
